MP_ABNORMAL_ANTERIOR_VISCERAL_ENDODERM_MORPHOLOGY
Mus musculus, MSigDB 2026.2.Mm, Mammalian Phenotype Ontology

any structural anomaly of the extraembryonic tissue that is responsible for the proper orientation of the anterior-posterior axis of the embryo and for appropriate patterning of adjacent embryonic tissue

Exact source: MP:0008533

Members (18):
- Ino80 (INO80 complex subunit)
- Flrt3 (fibronectin leucine rich transmembrane protein 3)
- Pou2f1 (POU domain, class 2, transcription factor 1)
- Cnbp (cellular nucleic acid binding protein)
- Pofut2 (protein O-fucosyltransferase 2)
- Dab2 (disabled 2, mitogen-responsive phosphoprotein)
- Pknox1 (Pbx/knotted 1 homeobox)
- Apc (APC, WNT signaling pathway regulator)
- Gdf3 (growth differentiation factor 3)
- Chd1 (chromodomain helicase DNA binding protein 1)
- Qki (quaking, KH domain containing RNA binding)
- Trim33 (tripartite motif-containing 33)
- Med12 (mediator complex subunit 12)
- Bptf (bromodomain PHD finger transcription factor)
- Plpp3 (phospholipid phosphatase 3)
- Zic3 (zinc finger protein of the cerebellum 3)
- Nodal (nodal growth differentiation factor)
- Hhex (hematopoietically expressed homeobox)
